# ammonia-lyase activity

Organism: Macaca mulatta
Source: Gene Ontology annotations
Aspect: molecular function
Evidence codes: IEA electronic annotation

Catalysis of the release of ammonia by the cleavage of a carbon-nitrogen bond or the reverse reaction with ammonia as a substrate.

Genes annotated directly (1):
- HAL (histidine ammonia-lyase): enables, IEA

Further genes annotated to more specific terms (4):
FTCD, SDSL, SRR, SDS

Identifier: GO:0016841
Parent terms: is a carbon-nitrogen lyase activity
Child terms with annotated genes: L-serine ammonia-lyase activity (3); histidine ammonia-lyase activity (1); threonine deaminase activity (2); D-serine ammonia-lyase activity (1); formimidoyltetrahydrofolate cyclodeaminase activity (1)
